Organism: Bos taurus
Source: Gene Ontology annotations
Aspect: biological process
Evidence codes: IBA biological aspect of ancestor; IEA electronic annotation; ISS sequence or structural similarity

Genes annotated directly (7):
- CEP44 (centrosomal protein 44): involved in, IBA; ISS
- CEP63 (centrosomal protein 63): involved in, IBA; IEA
- CNTROB: involved in, IEA; IBA
- CEP135 (centrosomal protein 135): involved in, IBA; IEA
- PLK4 (polo like kinase 4): involved in, ISS; IEA
- CCP110 (centriolar coiled-coil protein 110): involved in, IEA; IBA
- CETN2 (centrin 2): involved in, IBA; IEA

Genes annotated directly: involved in, IBA (4):
DEUP1, CEP152, CETN1, RTTN

Genes annotated directly: involved in, IEA (8):
CEP85 SASS6 CEP72 WDR62 CEP295 CPAP KIAA0753 POC1B

Further genes annotated to more specific terms (2):
- C2CD3
- POC5 (POC5 centriolar protein)

GO term: centriole replication
The cell cycle process in which a daughter centriole is formed perpendicular to an existing centriole. An immature centriole contains a ninefold radially symmetric array of single microtubules; mature centrioles consist of a radial array of nine microtubule triplets, doublets, or singlets depending upon the species and cell type. Duplicated centrioles also become the ciliary basal body in cells that form cilia during G0.
Identifier: GO:0007099
Synonyms: centriole duplication
Parent terms: is a cell cycle process; is a centriole assembly; part of centrosome duplication
Child terms with annotated genes: centriole elongation (3)
